Organism: Mus musculus
Source: miEAA, GO Annotations indirect mature

microRNAs (18):
mmu-miR-301b-3p, mmu-miR-26a-5p, mmu-miR-19b-3p, mmu-miR-1981-5p, mmu-miR-24-3p, mmu-miR-33-5p, mmu-miR-223-3p, mmu-miR-425-5p, mmu-let-7b-5p, mmu-miR-9-5p, mmu-miR-17-5p, mmu-miR-124-3p, mmu-miR-340-5p, mmu-miR-758-3p, mmu-miR-142a-5p, mmu-miR-144-3p, mmu-miR-1971, mmu-miR-33-3p

microRNA set: cellular response to high density lipoprotein particle stimulus (GO:0071403)
